Organism: Homo sapiens
Source: Enrichr library Azimuth Cell Types 2021
Set type: marker genes of a cell type
Resource: https://azimuth.hubmapconsortium.org/

Genes (10):
- TYROBP (transmembrane immune signaling adaptor TYROBP)
- CD8A (CD8 subunit alpha)
- GZMB (granzyme B)
- GNLY (granulysin)
- TRAC (T cell receptor alpha constant)
- CD8B (CD8 subunit beta)
- ZNF683 (zinc finger protein 683)
- KLRC2 (killer cell lectin like receptor C2)
- GZMH (granzyme H)
- TRGC2 (T cell receptor gamma constant 2)

Set: CD8+ Effector Memory T 5 CL0001050
